microRNA: rno-miR-3560
Species: Rattus norvegicus
Database: miRDB v6.0
Method: targets predicted by MirTarget, scored from 50 to 100; a score above 80 is most likely real

Predicted targets, score 80 to 90 (36):
- Melk (maternal embryonic leucine zipper kinase)
- Ipo7 (importin 7)
- Abcc6 (ATP binding cassette subfamily C member 6)
- Cops2 (COP9 signalosome subunit 2)
- Ccdc169 (coiled-coil domain containing 169)
- Rsrp1 (arginine and serine rich protein 1)
- Olig3 (oligodendrocyte transcription factor 3)
- Atxn3 (ataxin 3)
- Edem1 (ER degradation enhancing alpha-mannosidase like protein 1)
- Fundc2b (FUN14 domain containing 2B)
- Lingo2 (leucine rich repeat and Ig domain containing 2)
- C2cd5 (C2 calcium-dependent domain containing 5)
- Slc6a1 (solute carrier family 6 member 1)
- Hnrnph1 (heterogeneous nuclear ribonucleoprotein H1)
- Ttc9 (tetratricopeptide repeat domain 9)
- Ddx52 (DExD-box helicase 52)
- Rnf152 (ring finger protein 152)
- Larp4b (La ribonucleoprotein 4B)
- Stk39 (serine threonine kinase 39)
- Pak5 (p21 (RAC1) activated kinase 5)
- Paip1 (poly(A) binding protein interacting protein 1)
- Szrd1 (SUZ RNA binding domain containing 1)
- Tmcc3 (transmembrane and coiled-coil domain family 3)
- Dcx (doublecortin)
- Epb41l4a (erythrocyte membrane protein band 4.1 like 4A)
- Xiap (X-linked inhibitor of apoptosis)
- Cybrd1 (cytochrome b reductase 1)
- Actn4 (actinin alpha 4)
- Arl2bp (ARF like GTPase 2 binding protein)
- Zbtb12 (zinc finger and BTB domain containing 12)
- Pnisr (PNN interacting serine and arginine rich protein)
- Ppp1r21 (protein phosphatase 1, regulatory subunit 21)
- Usp9x (ubiquitin specific peptidase 9, X-linked)
- Sacm1l (SAC1 like phosphatidylinositide phosphatase)
- Krr1 (KRR1 small subunit processome component)
- Slain2 (SLAIN motif family, member 2)

Predicted targets, score 90 to 100 (11):
Asgr1 Calcr Mknk2 Oxct1 Pax9 Pomgnt1 Serpini1 St18 Steap3 Tfdp1 Trim2
